resistance to chemicals: decreased (quinoxaline)
Saccharomyces cerevisiae S288C, Saccharomyces Genome Database phenotype annotations

Parent terms: is a resistance to chemicals: decreased

Genes whose perturbation gives this phenotype (13):
- ADD37 (Add37p): null, classical genetics, sensitive relative to wt in spot test analysis PMID:38283148
- BFR1 (Bfr1p): null, classical genetics, sensitive relative to wt in spot test analysis PMID:38283148; null, systematic mutation set, very sensitive, with a score of five (+++++), where one is least sensitive and eight is most sensiti PMID:38283148
- BRE5 (Bre5p): null, classical genetics, sensitive relative to wt in spot test analysis PMID:38283148; null, systematic mutation set, very sensitive, with a score of five (+++++), where one is least sensitive and eight is most sensiti PMID:38283148
- CGI121 (Cgi121p): null, classical genetics, sensitive relative to wt in spot test analysis PMID:38283148; null, systematic mutation set, very sensitive, with a score of five (+++++), where one is least sensitive and eight is most sensiti PMID:38283148
- CLC1 (clathrin light chain CLC1): null, classical genetics, sensitive relative to wt in spot test analysis PMID:38283148; null, systematic mutation set, very sensitive, with a score of two (++), where one is least sensitive and eight is most sensitive PMID:38283148
- CSM3 (Csm3p): null, classical genetics, very sensitive relative to wt in spot test analysis PMID:38283148; null, systematic mutation set, very sensitive, with a score of five (+++++), where one is least sensitive and eight is most sensiti PMID:38283148
- DDC1 (Ddc1p): null, classical genetics, severe sensitivity relative to wt in spot test analysis; ; the ddc1-Δ mft1-Δ double null is extremel PMID:38283148; null, systematic mutation set, severe sensitivity, with a score of seven (+++++++), where one is least sensitive and eight is most  PMID:38283148
- DUN1 (serine/threonine protein kinase DUN1): null, classical genetics, severe sensitivity relative to wt in spot test analysis PMID:38283148; null, systematic mutation set, severe sensitivity, with a score of seven (+++++++), where one is least sensitive and eight is most  PMID:38283148
- HCR1 (translation initiation factor eIF3 core subunit j): null, classical genetics, very sensitive relative to wt in spot test analysis PMID:38283148; null, systematic mutation set, very sensitive, with a score of six (++++++), where one is least sensitive and eight is most sensiti PMID:38283148
- MFT1 (Mft1p): null, classical genetics, severe sensitivity relative to wt in spot test analysis; the mft1-Δ ddc1-Δ double null is extremely  PMID:38283148; null, systematic mutation set, severe sensitivity, with a score of seven (+++++++), where one is least sensitive and eight is most  PMID:38283148
- MRC1 (chromatin-modulating protein MRC1): null, classical genetics, very sensitive relative to wt in spot test analysis PMID:38283148; null, systematic mutation set, very sensitive, with a score of six (++++++), where one is least sensitive and eight is most sensiti PMID:38283148
- SSO2 (syntaxin): null, classical genetics, sensitive relative to wt in spot test analysis PMID:38283148; null, systematic mutation set, very sensitive, with a score of three (+++), where one is least sensitive and eight is most sensitiv PMID:38283148
- YLR358C (uncharacterized protein): null, classical genetics, sensitive relative to wt in spot test analysis PMID:38283148; null, systematic mutation set, very sensitive, with a score of five (+++++), where one is least sensitive and eight is most sensiti PMID:38283148
